salivary gland epithelium
Mus musculus, Alliance of Genome Resources curated wild-type expression

Identifier: EMAPA:32816
Parent terms: is a oral region epithelium; part of salivary gland
Child terms with annotated genes: sublingual gland epithelium (15); submandibular gland epithelium (42)
Aspect: anatomical structure

Genes expressed here (54):
- Adamtsl5 (ADAMTS-like 5): (TS24, immunohistochemistry) PMID:23010571; (TS22, immunohistochemistry) PMID:23010571
- Aldh1a1 (aldehyde dehydrogenase family 1, subfamily A1): (TS22, RNA in situ) PMID:11744377
- Anks4b (ankyrin repeat and sterile alpha motif domain containing 4B): (TS25, immunohistochemistry) PMID:15461667
- Ano10 (anoctamin 10): (TS22, RNA in situ) PMID:19059364
- Ano6 (anoctamin 6): (TS22, RNA in situ) PMID:19059364
- Ano8 (anoctamin 8): (TS22, RNA in situ) PMID:19059364
- Aqp5 (aquaporin 5): (TS27, immunohistochemistry) PMID:21203896; (TS28, immunohistochemistry) PMID:21203896
- Axin2 (axin 2): (TS23, knock-in reporter) PMID:21806977
- Bhlha15 (basic helix-loop-helix family, member a15): (TS22, immunohistochemistry) PMID:15003629
- Bmp7 (bone morphogenetic protein 7): (TS21, knock-in reporter) PMID:19563471
- Bsg (basigin): (TS23, RNA in situ) PMID:9639355
- Cdh1 (cadherin 1): (TS21, immunohistochemistry) PMID:34133940; (TS21, RNA in situ) PMID:34133940; 1 more
- Ceacam1 (CEA cell adhesion molecule 1): (TS26, immunohistochemistry) PMID:8896983; (TS23, immunohistochemistry) PMID:8896983
- Col4a1 (collagen, type IV, alpha 1): (TS28, immunohistochemistry) PMID:21203896
- Dag1 (dystroglycan 1): (TS25, RNA in situ) PMID:11798066; (TS25, immunohistochemistry) PMID:11798066; 2 more
- Dlk1 (delta like non-canonical Notch ligand 1): (TS24, immunohistochemistry) PMID:30888503
- Dlk2 (delta like non-canonical Notch ligand 2): (TS24, immunohistochemistry) PMID:30888503; (TS24, RNA in situ) PMID:30888503
- Fgfr2 (fibroblast growth factor receptor 2): (TS22, RNA in situ) PMID:7655084; (TS24, RNA in situ) PMID:7655084
- Fjx1 (four jointed box 1): (TS22, RNA in situ) PMID:16145673
- Foxi3 (forkhead box I3): (TS22, RNA in situ) PMID:23441037
- Fst (follistatin): (TS26, RNA in situ) PMID:7619733
- Id2 (inhibitor of DNA binding 2): (TS22, RNA in situ) PMID:8922523
- Id4 (inhibitor of DNA binding 4): (TS22, RNA in situ) PMID:8922523
- Ikzf2 (IKAROS family zinc finger 2): (TS25, RNA in situ) PMID:9560339
- Inhbb (inhibin beta-B): (TS26, RNA in situ) PMID:7619733
- Larp1 (La ribonucleoprotein 1, translational regulator): (TS22, RNA in situ) PMID:10878606
- Mdk (midkine): (TS22, immunohistochemistry) PMID:7867507
- Meg3 (maternally expressed 3): (TS22, knock-in reporter) PMID:9626496
- Met (met proto-oncogene, receptor tyrosine kinase): (TS22, immunohistochemistry) PMID:14517989
- Mmp2 (matrix metallopeptidase 2): (TS22, RNA in situ) PMID:1373140
- Pam16 (presequence translocase-asssociated motor 16): (TS26, immunohistochemistry) PMID:12704206
- Pglyrp4 (peptidoglycan recognition protein 4): (TS28, immunohistochemistry) PMID:15177568
- Pkd1 (polycystin 1, transient receptor potential channel interacting): (TS22, RNA in situ) PMID:10213389
- Pomc (pro-opiomelanocortin-alpha): (TS21, RNA in situ) PMID:29316344
- Ptma (prothymosin alpha): (TS24, RNA in situ) PMID:8866647; (TS26, RNA in situ) PMID:8866647
- Ptn (pleiotrophin): (TS22, immunohistochemistry) PMID:7867507
- Rapgef5 (Rap guanine nucleotide exchange factor (GEF) 5): (TS21, RNA in situ) PMID:31163262; (TS22, RNA in situ) PMID:31163262
- Sdc1 (syndecan 1): (TS22, immunohistochemistry) PMID:7867507
- Sfrp4 (secreted frizzled-related protein 4): (TS22, RNA in situ) PMID:9739103
- Slc1a4 (solute carrier family 1 (glutamate/neutral amino acid transporter), member 4): (TS28, immunohistochemistry) PMID:15631009
- Sox10 (SRY (sex determining region Y)-box 10): (TS21, RNA in situ) PMID:34133940
- Sox11 (SRY (sex determining region Y)-box 11): (TS22, RNA in situ) PMID:9337129; (TS23, RNA in situ) PMID:9337129
- Sox2 (SRY (sex determining region Y)-box 2): (TS21, RNA in situ) PMID:34133940
- Spry1 (sprouty RTK signaling antagonist 1): (TS22, RNA in situ) PMID:11731251
- Spry2 (sprouty RTK signaling antagonist 2): (TS22, RNA in situ) PMID:11731251
- Spry4 (sprouty RTK signaling antagonist 4): (TS22, RNA in situ) PMID:11731251
- Tdg (thymine DNA glycosylase): (TS26, RNA in situ) PMID:9794235
- Tgfb1 (transforming growth factor, beta 1): (TS21, immunohistochemistry)
- Tjp1 (tight junction protein 1): (TS28, immunohistochemistry) PMID:21203896
- Tle3 (transducin-like enhancer of split 3): (TS24, RNA in situ) PMID:8989517
- Trp53 (transformation related protein 53): (TS26, RNA in situ) PMID:1821855; (TS22, RNA in situ) PMID:1821855
- Ush1c (USH1 protein network component harmonin): (TS25, immunohistochemistry) PMID:15461667
- Wls (wntless WNT ligand secretion mediator): (TS22, RNA in situ) PMID:20549736; (TS22, immunohistochemistry) PMID:20549736
- Xbp1 (X-box binding protein 1): (TS24, RNA in situ) PMID:7693055

Further genes annotated to more specific terms (40):
Acta2, Alcam, Aqp11, Arnt2, Atp1a1, Cdk11b, Col1a2, Col3a1, Egfr, Epcam, Ercc3, Evc2, Fn1, Foxi2, Irf6, Itga6, Kit, Krt13, Krt14, Krt18, Krt19, Krt4, Krt5, Krt8, Lamb1,
Lamc1, Map2k1, Mki67, Muc19, Nfkbia, Pbx3, Pcdh1, Prol1, Rpl21, Runx1, Sell, Smgc, Tgm2, Vsnl1, Wnt9b
